Shouchella clausii KSM-K16: curated Gene Ontology annotations
Source: UniProt-GOA
Evidence codes: EXP inferred from experiment; ISS sequence or structural similarity

cell redox homeostasis (biological process, GO:0045454)
- ABC2045 (Bacilliredoxin ABC2045): involved in, ISS
- ABC2448 (Bacilliredoxin ABC2448): involved in, ISS

CC tRNA cytidylyltransferase activity (molecular function, GO:0052927)
- ABC2069 (CC-adding tRNA nucleotidyltransferase): enables, EXP PMID:18523015
